chemokine (C-C motif) ligand 19 binding (GO:0035757)
Mus musculus, miEAA, GO Annotations indirect mature

microRNAs (1):
- mmu-miR-202-3p
